Therapeutic Target Database, clinical trial target

Drugs by highest clinical status
Phase 1: OTSSP167 (inhibitor)

Function: Serine/threonine-protein kinase involved in various processes such as cell cycle regulation, self-renewal of stem cells, apoptosis and splicing regulation. Has a broad substrate specificity; phosphorylates BCL2L14, CDC25B, MAP3K5/ASK1 and ZNF622. Acts as an activator of apoptosis by phosphorylating and activating MAP3K5/ASK1. Acts as a regulator of cell cycle, notably by mediating phosphorylation of CDC25B, promoting localization of CDC25B to the centrosome and the spindle poles during mitosis. Plays a key role in cell proliferation and carcinogenesis. Required for proliferation of embryonic and postnatal multipotent neural progenitors. Phosphorylates and inhibits BCL2L14, possibly leading to affect mammary carcinogenesis by mediating inhibition of the pro-apoptotic function of BCL2L14. Also involved in the inhibition of spliceosome assembly during mitosis by phosphorylating ZNF622, thereby contributing to its redirection to the nucleus. May also play a role in primitive hematopoiesis.
EC number: EC 2.7.11.1
Class: Protein kinase superfamily. CAMK Ser/Thr protein kinase family
Synonyms: Protein kinase PK38; Protein kinase Eg3
Gene: MELK
Target: Maternal embryonic leucine zipper kinase (MELK)
